Phenotype: absent tubuloglomerular feedback response
Species: Mus musculus
Database: Mouse Genome Informatics, Mammalian Phenotype annotations of single-gene genotypes
Description: absence of the blood flow control mechanism that is operated in the juxtaglomerular apparatus of the kidney and involved in renal autoregulation by limiting changes in the glomerular filtration rate. TGF responds to changes in the concentration of NaCl in the tubular fluid at the level of the macula densa
Identifier: MP:0011297
Synonyms: absent TGF response
Parent terms: is a abnormal tubuloglomerular feedback response

Genes whose perturbation gives this phenotype (1):
- Adora1 (adenosine A1 receptor): Adora1<tm1Jgsc>/Adora1<tm1Jgsc> PMID:11504952
